Organism: Mus musculus
Source: Enrichr library MGI Mammalian Phenotype Level 4 2024
Set type: genes associated with a phenotype
Resource: http://www.informatics.jax.org/

Genes (75):
Ace2, Adora2b, Ahr, Aire, Btnl2, Cav1, Ccr5, Cd14, Cd200, Cd47, Cebpd, Dgkz, Dusp22, F2r, Fam3d, Fcer1g, Ffar2, Gkn2, Gnai2, Hif1a, Ido1, Ifih1, Ifnar1, Ifng, Il10,
Il17b, Il18, Irak4, Irf1, Itgb2, Itln1, Klk6, Lilrb4a, Mapkapk2, Mcam, Mep1a, Mir139, Mmp19, Mxra8, Myd88, Olfm4, Pla2g4a, Plat, Plau, Plaur, Ppt1, Ptger4, Pzp2, Qprt, Raph1,
Relb, Runx3, S1pr3, Serpina6, Sftpa1, Sftpd, Sgms1, Siglece, Sirt3, Sirt7, Socs1, Sphk1, Sting1, Tbk1, Tbx21, Tgif1, Ticam1, Tlr3, Tlr4, Tmem160, Tnf, Uox, Usp18, Wfdc2, Zdhhc2

Gene set: Abnormal Cytokine Level MP:0008713
